Organism: Xenopus tropicalis
Source: Gene Ontology annotations
Aspect: cellular component
Evidence codes: IBA biological aspect of ancestor; IEA electronic annotation

Genes annotated directly (4):
- arid1a (AT-rich interaction domain 1A): part of, IEA
- arid1b (AT-rich interaction domain 1B): part of, IEA
- arid2 (AT-rich interaction domain 2): part of, IBA
- smarcb1 (SWI/SNF related BAF chromatin remodeling complex subunit B1): part of, IBA

GO term: brahma complex
A SWI/SNF-type complex that contains 8 to 14 proteins, including both conserved (core) and nonconserved components; contains the ATPase product of the Drosophila brm (brahma) or mammalian SMARCA2/BAF190B/BRM gene, or an ortholog thereof.
Identifier: GO:0035060
Synonyms: BRM complex
Parent terms: is a SWI/SNF superfamily-type complex
